Organism: Mus musculus
Source: Alliance of Genome Resources curated wild-type expression (part 2 of 2)
Aspect: anatomical structure

Genes expressed here, continued:
- Kif1b: (TS23, RNA in situ) PMID:21267068
- Dusp4: (TS19, RNA in situ) PMID:20436479
- Tcf7l2 (transcription factor 7 like 2, T cell specific, HMG box): (TS23, RNA in situ) PMID:21267068
- Iqgap2: (TS23, RNA in situ) PMID:21267068
- Kcnk2: (TS23, RNA in situ) PMID:21267068
- Rcn1: (TS23, RNA in situ) PMID:21267068
- Sgo2a: (TS23, RNA in situ) PMID:21267068
- Igf2bp1: (TS19, RNA in situ) PMID:20436479
- Pak3 (p21 (RAC1) activated kinase 3): (TS19, RNA in situ) PMID:20436479
- Lamp5: (TS23, RNA in situ) PMID:21267068
- Bcan: (TS23, RNA in situ) PMID:21267068
- Cpap: (TS23, RNA in situ) PMID:21267068
- Hes5: (TS23, RNA in situ) PMID:21267068; (TS19, RNA in situ) PMID:20436479
- Rasgrf1 (RAS protein-specific guanine nucleotide-releasing factor 1): (TS19, RNA in situ) PMID:20436479
- Cdc45: (TS23, RNA in situ) PMID:21267068
- Kcna2: (TS19, RNA in situ) PMID:20436479
- Man2b2 (mannosidase 2, alpha B2): (TS23, RNA in situ) PMID:21267068
- Zfp24: (TS17, RNA in situ) PMID:18096443
- Bicd2: (TS23, RNA in situ) PMID:21267068
- Slc1a3: (TS23, RNA in situ) PMID:21267068
- Kifc1: (TS23, RNA in situ) PMID:21267068
- Rora: (TS19, RNA in situ) PMID:20436479
- Sall3 (spalt like transcription factor 3): (TS23, RNA in situ) PMID:21267068
- Isl1: (TS19, RNA in situ) PMID:20436479
- Cst3: (TS23, RNA in situ) PMID:21267068
- Boc: (TS23, RNA in situ) PMID:21267068
- Lhx9: (TS19, RNA in situ) PMID:20436479
- Gsta4: (TS23, RNA in situ) PMID:21267068
- Sfrp2 (secreted frizzled-related protein 2): (TS19, RNA in situ) PMID:20436479
- Plekha7: (TS23, RNA in situ) PMID:21267068
- Heatr1: (TS23, RNA in situ) PMID:21267068
- Slc4a2: (TS23, RNA in situ) PMID:21267068
- Nwd1: (TS23, RNA in situ) PMID:21267068
- Fst: (TS17, RNA in situ) PMID:7821227; (TS20, RNA in situ) PMID:7821227; 1 more
- Ntng2: (TS19, RNA in situ) PMID:20436479
- Slitrk4: (TS23, RNA in situ) PMID:21267068
- Cd1d2: (TS23, RNA in situ) PMID:21267068
- Scaf11: (TS23, RNA in situ) PMID:21267068
- Kif20a: (TS23, RNA in situ) PMID:21267068
- Smc4: (TS23, RNA in situ) PMID:21267068
- Inka2: (TS23, RNA in situ) PMID:21267068
- Zswim6 (zinc finger SWIM-type containing 6): (TS19, RNA in situ) PMID:20436479
- Gpt2: (TS23, RNA in situ) PMID:21267068
- Cand2: (TS23, RNA in situ) PMID:21267068
- Rfx4: (TS23, RNA in situ) PMID:21267068
- Ncor2: (TS23, RNA in situ) PMID:21267068
- Lzts1: (TS23, RNA in situ) PMID:21267068
- Lhfpl6 (LHFPL tetraspan subfamily member 6): (TS23, RNA in situ) PMID:21267068
- Foxg1: (TS19, RNA in situ) PMID:20436479
- Mboat1: (TS23, RNA in situ) PMID:21267068
- Sema6a (sema domain, transmembrane domain (TM), and cytoplasmic domain, (semaphorin) 6A): (TS23, RNA in situ) PMID:21267068; (TS19, RNA in situ) PMID:20436479
- Gcsh: (TS23, RNA in situ) PMID:21267068
- Rnf180: (TS23, RNA in situ) PMID:21267068
- Pla2g5: (TS23, RNA in situ) PMID:21267068
- Shcbp1: (TS19, RNA in situ) PMID:20436479
- Lrp2: (TS23, RNA in situ) PMID:21267068
- Vit: (TS23, RNA in situ) PMID:21267068
- Trak1: (TS23, RNA in situ) PMID:21267068
- Camk2d: (TS23, RNA in situ) PMID:21267068
- Tmem138: (TS23, RNA in situ) PMID:21267068
- Rcc2: (TS23, RNA in situ) PMID:21267068
- Fam107a: (TS19, RNA in situ) PMID:20436479
- Psme3 (proteaseome (prosome, macropain) activator subunit 3 (PA28 gamma, Ki)): (TS23, RNA in situ) PMID:21267068
- Aurka: (TS23, RNA in situ) PMID:21267068
- Flrt3: (TS23, RNA in situ) PMID:21267068
- Klhl35: (TS23, RNA in situ) PMID:21267068
- Ctnnb1: (TS19, RNA in situ) PMID:20436479
- Pbk: (TS23, RNA in situ) PMID:21267068
- Rasa3: (TS23, RNA in situ) PMID:21267068
- Arsg: (TS23, RNA in situ) PMID:21267068
- Ska2: (TS23, RNA in situ) PMID:21267068
- H2az2: (TS23, RNA in situ) PMID:21267068
- Dgkb: (TS23, RNA in situ) PMID:21267068
- Ephb1: (TS23, RNA in situ) PMID:21267068
- Phlpp1: (TS23, RNA in situ) PMID:21267068
- Gpm6b: (TS23, RNA in situ) PMID:21267068; (TS19, RNA in situ) PMID:20436479
- Gnao1: (TS19, RNA in situ) PMID:20436479
- Zfp219: (TS23, RNA in situ) PMID:21267068
- Arhgap11a: (TS23, RNA in situ) PMID:21267068
- H1f3: (TS23, RNA in situ) PMID:21267068
- Msx1: (TS19, RNA in situ) PMID:20436479
- Atad2: (TS23, RNA in situ) PMID:21267068
- Pdpn: (TS23, RNA in situ) PMID:21267068
- Fabp7: (TS23, RNA in situ) PMID:21267068
- Lhx5: (TS19, RNA in situ) PMID:20436479
- Zfp36l1: (TS23, RNA in situ) PMID:21267068
- Adgrb3: (TS23, RNA in situ) PMID:21267068
- Ptch1: (TS23, RNA in situ) PMID:21267068
- Supt16: (TS23, RNA in situ) PMID:21267068
- Ect2: (TS23, RNA in situ) PMID:21267068
- Acvr1: (TS19, RNA in situ) PMID:20436479
- Otx2: (TS23, RNA in situ) PMID:21267068; (TS19, RNA in situ) PMID:20436479
- Sox2: (TS23, RNA in situ) PMID:21267068
- Serpine2: (TS23, RNA in situ) PMID:21267068
- Hacl1: (TS23, RNA in situ) PMID:21267068
- Pbx1: (TS19, RNA in situ) PMID:20436479
- Fezf2: (TS19, RNA in situ) PMID:20436479; (TS23, RNA in situ) PMID:21267068
- Tacc3: (TS23, RNA in situ) PMID:21267068
- Lims1: (TS23, RNA in situ) PMID:21267068
- Foxd1: (TS23, RNA in situ) PMID:21267068; (TS19, RNA in situ) PMID:20436479
- Pea15a: (TS23, RNA in situ) PMID:21267068
- Nkx6-1: (TS19, RNA in situ) PMID:20436479
- Ier5l: (TS23, RNA in situ) PMID:21267068
- Tars1: (TS23, RNA in situ) PMID:21267068
- Nos1: (TS19, RNA in situ) PMID:20436479
- Mpdz: (TS23, RNA in situ) PMID:21267068
- Rdh11 (retinol dehydrogenase 11): (TS19, RNA in situ) PMID:20436479
- Insm1: (TS23, RNA in situ) PMID:21267068; (TS19, RNA in situ) PMID:20436479
- Srf: (TS19, RNA in situ) PMID:20436479
- Fgfbp3: (TS23, RNA in situ) PMID:21267068
- Shisa3: (TS23, RNA in situ) PMID:21267068
- Rrm2 (ribonucleotide reductase M2): (TS23, RNA in situ) PMID:21267068
- Fam180a: (TS23, RNA in situ) PMID:21267068
- Enkd1: (TS23, RNA in situ) PMID:21267068
- Sema4f: (TS19, RNA in situ) PMID:20436479
- Ninj1: (TS23, RNA in situ) PMID:21267068
- Slc25a13: (TS23, RNA in situ) PMID:21267068
- Capn7: (TS19, RNA in situ) PMID:20436479
- Thsd4: (TS19, RNA in situ) PMID:20436479
- Srsf6: (TS23, RNA in situ) PMID:21267068
- Lhx6: (TS19, RNA in situ) PMID:20436479
- Urod: (TS23, RNA in situ) PMID:21267068
- Lef1: (TS19, RNA in situ) PMID:20436479
- Dlx6os1: (TS19, RNA in situ) PMID:20436479
- Plpp3: (TS23, RNA in situ) PMID:21267068
- Cpt1a: (TS23, RNA in situ) PMID:21267068
- Neurog2: (TS19, RNA in situ) PMID:19618476; (TS23, RNA in situ) PMID:21267068
- Trp53inp1: (TS19, RNA in situ) PMID:20436479
- Psrc1: (TS23, RNA in situ) PMID:21267068
- Sp5: (TS23, RNA in situ) PMID:21267068
- Sdk2: (TS23, RNA in situ) PMID:21267068
- Ubr5: (TS23, RNA in situ) PMID:21267068
- Erbb2: (TS19, RNA in situ) PMID:20436479; (TS23, RNA in situ) PMID:21267068
- Rlbp1: (TS23, RNA in situ) PMID:21267068
- Plagl1: (TS19, RNA in situ) PMID:20436479
- Lbhd2: (TS19, RNA in situ) PMID:20436479
- Mir291a: (TS23, RNA in situ) PMID:21267068
- Ticrr: (TS23, RNA in situ) PMID:21267068
- Cyp7b1: (TS23, RNA in situ) PMID:21267068
- Dkk3 (dickkopf WNT signaling pathway inhibitor 3): (TS19, RNA in situ) PMID:20436479; (TS23, RNA in situ) PMID:21267068
- Vax1: (TS19, RNA in situ) PMID:20436479
- Zfp462: (TS19, RNA in situ) PMID:20436479
- Mmp17: (TS23, RNA in situ) PMID:21267068
- Diaph3: (TS23, RNA in situ) PMID:21267068
- Rmst: (TS19, RNA in situ) PMID:20436479
- Itgb8: (TS23, RNA in situ) PMID:21267068
- Prdm12: (TS17, RNA in situ) PMID:19050759
- Ube2t (ubiquitin-conjugating enzyme E2T): (TS23, RNA in situ) PMID:21267068
- Lxn: (TS23, RNA in situ) PMID:21267068
- Nap1l1: (TS19, RNA in situ) PMID:20436479
- Epha3: (TS19, RNA in situ) PMID:20436479; (TS23, RNA in situ) PMID:21267068
- Slc6a9: (TS23, RNA in situ) PMID:21267068
- Trps1: (TS23, RNA in situ) PMID:21267068
- Dnajb13: (TS23, RNA in situ) PMID:21267068
- Sox14: (TS19, RNA in situ) PMID:20436479
- Spata13: (TS23, RNA in situ) PMID:21267068; (TS19, RNA in situ) PMID:20436479
- Rgcc: (TS23, RNA in situ) PMID:21267068
- Rufy3: (TS19, RNA in situ) PMID:20436479
- Hdac8: (TS23, RNA in situ) PMID:21267068
- Ift80: (TS23, RNA in situ) PMID:21267068
- Sox9: (TS23, RNA in situ) PMID:21267068
- Snx5 (sorting nexin 5): (TS23, RNA in situ) PMID:21267068
- Gsap: (TS23, RNA in situ) PMID:21267068
- Rnf152 (ring finger protein 152): (TS19, RNA in situ) PMID:20436479
- Bmper: (TS19, RNA in situ) PMID:20436479
- Phactr2: (TS23, RNA in situ) PMID:21267068
- Kiz: (TS23, RNA in situ) PMID:21267068
- Ackr3 (atypical chemokine receptor 3): (TS23, RNA in situ) PMID:21267068
- Ckap5: (TS23, RNA in situ) PMID:21267068
- Tgif1: (TS23, RNA in situ) PMID:21267068
- Slc45a3 (solute carrier family 45, member 3): (TS23, RNA in situ) PMID:21267068
- Mycl: (TS23, RNA in situ) PMID:21267068
- Chd7 (chromodomain helicase DNA binding protein 7): (TS23, RNA in situ) PMID:21267068
- Nectin3: (TS19, RNA in situ) PMID:20436479
- Slc44a1: (TS23, RNA in situ) PMID:21267068
- Epha8: (TS19, RNA in situ) PMID:20436479
- Phc2: (TS19, RNA in situ) PMID:15580621
- Gatd3a: (TS23, RNA in situ) PMID:21267068
- Tmcc3 (transmembrane and coiled coil domains 3): (TS19, RNA in situ) PMID:20436479
- Slc35f1: (TS23, RNA in situ) PMID:21267068
- Gpr50: (TS19, RNA in situ) PMID:20436479
- Epdr1: (TS19, RNA in situ) PMID:20436479; (TS23, RNA in situ) PMID:21267068
- Tmem47: (TS23, RNA in situ) PMID:21267068
- Plp1: (TS22, RNA in situ) PMID:7869079
- Gabrd: (TS23, RNA in situ) PMID:21267068
- Gstm1: (TS23, RNA in situ) PMID:21267068
- Nova1: (TS19, RNA in situ) PMID:20436479
- Tyms: (TS23, RNA in situ) PMID:21267068
- Nrg1: (TS19, RNA in situ) PMID:20436479
- Nol3: (TS19, RNA in situ) PMID:20436479
- Dlx2 (distal-less homeobox 2): (TS18, RNA in situ) PMID:10516593; (TS19, RNA in situ) PMID:20436479; 1 more
- Galnt16: (TS23, RNA in situ) PMID:21267068
- Pimreg: (TS23, RNA in situ) PMID:21267068
- Pou3f3: (TS23, RNA in situ) PMID:21267068
- Neurog1: (TS23, RNA in situ) PMID:21267068; (TS19, RNA in situ) PMID:20436479
- Dtx4: (TS23, RNA in situ) PMID:21267068
- Ide: (TS23, RNA in situ) PMID:21267068
- Wnt7b: (TS23, RNA in situ) PMID:21267068; (TS19, RNA in situ) PMID:20436479
- Ccdc60: (TS23, RNA in situ) PMID:21267068
- Dbx1: (TS21, RNA in situ) PMID:7811640; (TS19, RNA in situ) PMID:20436479; 1 more
- Sema5a: (TS19, RNA in situ) PMID:20436479
- Cd164: (TS23, RNA in situ) PMID:21267068
- Mfng: (TS19, RNA in situ) PMID:20436479; (TS23, RNA in situ) PMID:21267068
- Ecm2: (TS23, RNA in situ) PMID:21267068
- Per1: (TS19, RNA in situ) PMID:20436479
- Pif1: (TS23, RNA in situ) PMID:21267068
- Eps15 (EGFR pathway substrate 15): (TS23, RNA in situ) PMID:21267068
- Fkbp1a: (TS23, RNA in situ) PMID:21267068
- Hsd17b4: (TS23, RNA in situ) PMID:21267068
- Mir9-1: (TS20, RNA in situ) PMID:23134481
- Idi1: (TS23, RNA in situ) PMID:21267068
- Polr2h: (TS23, RNA in situ) PMID:21267068
- Uhrf1: (TS23, RNA in situ) PMID:21267068
- Igfbp2: (TS19, RNA in situ) PMID:20436479
- BC024139: (TS23, RNA in situ) PMID:21267068
- F3: (TS23, RNA in situ) PMID:21267068
- Slc17a6 (solute carrier family 17 (sodium-dependent inorganic phosphate cotransporter), member 6): (TS19, RNA in situ) PMID:20436479
- Kcna5: (TS23, RNA in situ) PMID:21267068
- Pea15b-ps: (TS23, RNA in situ) PMID:21267068
- Dync2h1: (TS23, RNA in situ) PMID:21267068
- Ttyh1: (TS23, RNA in situ) PMID:21267068
- Ndrg2: (TS23, RNA in situ) PMID:21267068
- Slitrk2: (TS23, RNA in situ) PMID:21267068
- Exosc7: (TS23, RNA in situ) PMID:21267068
- Dipk1c: (TS23, RNA in situ) PMID:21267068
- Fgf15: (TS23, RNA in situ) PMID:21267068; (TS19, RNA in situ) PMID:20436479
- Ckm: (TS23, RNA in situ) PMID:21267068
- Mlc1: (TS23, RNA in situ) PMID:21267068
- Dlx5: (TS18, RNA in situ) PMID:10516593; (TS18, immunohistochemistry) PMID:10516593; 1 more
- Rbpms2: (TS19, RNA in situ) PMID:20436479
- Nkx2-2: (TS18, RNA in situ) PMID:9347917; (TS19, RNA in situ) PMID:20436479
- Spdl1: (TS23, RNA in situ) PMID:21267068
- Zfta (zinc finger translocation associated): (TS19, RNA in situ) PMID:20436479
- Ccn2: (TS23, RNA in situ) PMID:21267068
- Spc25: (TS23, RNA in situ) PMID:21267068; (TS19, RNA in situ) PMID:20436479
- Ednrb: (TS23, RNA in situ) PMID:21267068
- Hs3st3a1 (heparan sulfate (glucosamine) 3-O-sulfotransferase 3A1): (TS23, RNA in situ) PMID:21267068
- Paqr6: (TS23, RNA in situ) PMID:21267068
- Nexmif: (TS19, RNA in situ) PMID:20436479
- Tmem70 (transmembrane protein 70): (TS23, RNA in situ) PMID:21267068
- Nrip2: (TS19, RNA in situ) PMID:20436479
- Timp3: (TS23, RNA in situ) PMID:21267068
- Tenm2: (TS19, RNA in situ) PMID:20436479
- Myo1b: (TS23, RNA in situ) PMID:21267068
- Snhg11: (TS19, RNA in situ) PMID:20436479
- Klhl5: (TS23, RNA in situ) PMID:21267068
- Ccnd1: (TS19, RNA in situ) PMID:20436479
- Lig1: (TS23, RNA in situ) PMID:21267068
- Zgrf1 (zinc finger, GRF-type containing 1): (TS23, RNA in situ) PMID:21267068
- Ndnf: (TS23, RNA in situ) PMID:21267068
- Clcn3: (TS23, RNA in situ) PMID:21267068
- Pld1: (TS19, RNA in situ) PMID:9307024
- Strap: (TS23, RNA in situ) PMID:21267068
- Mcm2: (TS23, RNA in situ) PMID:21267068
- 2510009E07Rik: (TS23, RNA in situ) PMID:21267068
- Lhx8: (TS19, RNA in situ) PMID:20436479
- Igf2: (TS19, RNA in situ) PMID:20436479
- Pitx2: (TS17, immunohistochemistry) PMID:12453462; (TS19, RNA in situ) PMID:9347917; 2 more
- Sorbs2: (TS23, RNA in situ) PMID:21267068
- Galnt1: (TS23, RNA in situ) PMID:21267068
- Foxa1: (TS20, RNA in situ) PMID:8187630
- Foxa2: (TS20, RNA in situ) PMID:8187630
- Prex1: (TS23, RNA in situ) PMID:21267068
- Iqcg: (TS23, RNA in situ) PMID:21267068
- Nrarp: (TS23, RNA in situ) PMID:21267068
- Col4a5: (TS23, RNA in situ) PMID:21267068
- Slc39a12: (TS23, RNA in situ) PMID:21267068
- Rasal2 (RAS protein activator like 2): (TS23, RNA in situ) PMID:21267068
- Sass6: (TS23, RNA in situ) PMID:21267068
- Zic2: (TS19, RNA in situ) PMID:20436479
- Ddit4l: (TS23, RNA in situ) PMID:21267068
- Kpna1: (TS23, RNA in situ) PMID:21267068
- Prokr1: (TS23, RNA in situ) PMID:21267068
- Pcx: (TS23, RNA in situ) PMID:21267068
- Mid1: (TS23, RNA in situ) PMID:21267068
- Cse1l: (TS23, RNA in situ) PMID:21267068
- Qsox1: (TS23, RNA in situ) PMID:21267068
- Rps27l: (TS23, RNA in situ) PMID:21267068
- Nde1: (TS23, RNA in situ) PMID:21267068
- 2310022B05Rik: (TS23, RNA in situ) PMID:21267068
- Asb4: (TS23, RNA in situ) PMID:21267068
- Htra1: (TS23, RNA in situ) PMID:21267068
- Lrrn1: (TS23, RNA in situ) PMID:21267068
- Ptpru: (TS19, RNA in situ) PMID:20436479
- Hes6: (TS23, RNA in situ) PMID:21267068
- Fgfr1: (TS19, RNA in situ) PMID:20436479
- Irs2: (TS23, RNA in situ) PMID:21267068
- Smad2: (TS17, immunohistochemistry) PMID:12799085
- Trip13: (TS23, RNA in situ) PMID:21267068
- Mybl2: (TS23, RNA in situ) PMID:21267068
- Abcd2: (TS23, RNA in situ) PMID:21267068
- Sema6d: (TS19, RNA in situ) PMID:20436479; (TS23, RNA in situ) PMID:21267068
- 6430548M08Rik: (TS19, RNA in situ) PMID:20436479
- Psmd13: (TS23, RNA in situ) PMID:21267068
- A130088B03Rik: (TS23, RNA in situ) PMID:21267068
- Cfap69: (TS23, RNA in situ) PMID:21267068
- Nherf1: (TS23, RNA in situ) PMID:21267068
- Tll2: (TS23, RNA in situ) PMID:21267068
- Sipa1l1: (TS19, RNA in situ) PMID:20436479
- Kank1: (TS23, RNA in situ) PMID:21267068
- Foxb1: (TS19, RNA in situ) PMID:20436479; (TS23, RNA in situ) PMID:21267068
- Tspan18: (TS23, RNA in situ) PMID:21267068
- Fbxo5: (TS23, RNA in situ) PMID:21267068
- Atp1b2: (TS23, RNA in situ) PMID:21267068
- Avp: (TS19, RNA in situ) PMID:20436479
- Lhx2 (LIM homeobox protein 2): (TS19, RNA in situ) PMID:20436479
- D16Ertd472e: (TS23, RNA in situ) PMID:21267068
- Ntrk3: (TS19, RNA in situ) PMID:20436479
- P4ha3: (TS23, RNA in situ) PMID:21267068
- Lcor: (TS19, RNA in situ) PMID:20436479
- Muc1: (TS23, RNA in situ) PMID:21267068
- Atp1b1: (TS23, RNA in situ) PMID:21267068
- Phf19: (TS23, RNA in situ) PMID:21267068
- Notch2: (TS23, RNA in situ) PMID:21267068
- Cbx1: (TS23, RNA in situ) PMID:21267068
- Lamp1: (TS23, RNA in situ) PMID:21267068
- Tgfbr1: (TS19, RNA in situ) PMID:20436479
- Txnl4a: (TS23, RNA in situ) PMID:21267068
- Pld2: (TS23, RNA in situ) PMID:21267068
- Efnb3: (TS23, RNA in situ) PMID:21267068
- Col22a1: (TS19, RNA in situ) PMID:20436479
- Oprl1 (opioid receptor-like 1): (TS19, RNA in situ) PMID:20436479
- Sox4: (TS19, RNA in situ) PMID:20436479
- Tmem151a: (TS19, RNA in situ) PMID:20436479
- B4gat1: (TS23, RNA in situ) PMID:21267068
- Lmnb1: (TS23, RNA in situ) PMID:21267068
- Cyp4v3: (TS23, RNA in situ) PMID:21267068
- Ncoa1: (TS19, RNA in situ) PMID:20436479
- Afap1l2 (actin filament associated protein 1-like 2): (TS23, RNA in situ) PMID:21267068
- H1f6: (TS23, RNA in situ) PMID:21267068
- Pou2f2: (TS19, RNA in situ) PMID:20436479
- Firre: (TS23, RNA in situ) PMID:21267068
- Axin1: (TS19, RNA in situ) PMID:20436479
- Pard3b: (TS23, RNA in situ) PMID:21267068
- Dtl: (TS23, RNA in situ) PMID:21267068
- Sdf2l1: (TS23, RNA in situ) PMID:21267068
- Nefl: (TS19, RNA in situ) PMID:20436479
- Slc7a11: (TS23, RNA in situ) PMID:21267068
- Ephb2: (TS19, RNA in situ) PMID:20436479
- Arhgef4: (TS23, RNA in situ) PMID:21267068
- Ints5: (TS19, RNA in situ) PMID:20436479
- Rgs20 (regulator of G-protein signaling 20): (TS23, RNA in situ) PMID:21267068
- Bub1b (BUB1B, mitotic checkpoint serine/threonine kinase): (TS23, RNA in situ) PMID:21267068
- Ung: (TS23, RNA in situ) PMID:21267068
- Dmbx1: (TS19, RNA in situ) PMID:20436479
- Igfbp5: (TS19, RNA in situ) PMID:20436479
- Rdh5: (TS23, RNA in situ) PMID:21267068
- Ncapg: (TS23, RNA in situ) PMID:21267068

Structure: diencephalon lateral wall ventricular layer
Identifier: EMAPA:16908
Parent terms: is a diencephalon ventricular layer; is a future forebrain ventricular layer; part of diencephalon lateral wall
